RFFL (Homo sapiens): relations recorded in curated interaction databases

RFFL interacts with ARF6 (BioGRID) [PMID 30659120]; ARFGEF2 (BioGRID) [PMID 30659120]; ATXN3 (BioGRID) [PMID 22626734]; ATXN3L (BioGRID) [PMID 22626734]; BACE2 (IntAct) [PMID 32814053]; CASP8 (IntAct) [PMID 15069192]; CRYAA (IntAct) [PMID 32814053]; CUL3 (BioGRID) [PMID 35563538]; EFCAB7 (IntAct/BioGRID) [PMID 26186194, 28514442, 33961781]; EHD1 (BioGRID) [PMID 30659120]; EHD2 (BioGRID) [PMID 30659120]; EHD4 (BioGRID) [PMID 30659120]; ESPL1 (BioGRID) [PMID 22626734]; F13A1 (IntAct) [PMID 32814053]; GAB2 (IntAct) [PMID 32814053]; GIPC1 (IntAct) [PMID 32814053]; HNRNPH3 (IntAct) [PMID 32814053]; HSPA2 (BioGRID) [PMID 33961781]; HSPA6 (BioGRID) [PMID 33961781]; INPP5F (BioGRID) [PMID 30659120]; IQCE (IntAct/BioGRID) [PMID 26186194, 28514442, 33961781]; ITGB1 (BioGRID) [PMID 30659120]; KCNH2 (BioGRID) [PMID 30401747]; KCNIP3 (IntAct) [PMID 32814053]; KIF13B (BioGRID) [PMID 30659120].
RFFL interacts with KIF16B (BioGRID) [PMID 30659120]; KIF5B (BioGRID) [PMID 30659120]; KLC1 (BioGRID) [PMID 30659120]; LDLRAP1 (BioGRID) [PMID 30659120]; MAPK1 (BioGRID) [PMID 33961781]; MAPK3 (BioGRID) [PMID 33961781]; MDM2 (BioGRID/HPRD) [PMID 18382127]; MDM4 (HPRD) [PMID 18382127]; MICALL1 (BioGRID) [PMID 30659120]; MICALL2 (BioGRID) [PMID 30659120]; MYO1B (BioGRID) [PMID 30659120]; MYO1E (BioGRID) [PMID 30659120]; MYO6 (BioGRID) [PMID 30659120]; NDRG1 (BioGRID) [PMID 30659120]; NEFH (BioGRID) [PMID 26186194]; OPTN (BioGRID) [PMID 30659120]; OTUB1 (BioGRID) [PMID 22626734]; OTUB2 (BioGRID) [PMID 22626734]; PACSIN2 (BioGRID) [PMID 30659120]; PAK1 (IntAct) [PMID 32814053]; PRKD2 (IntAct/BioGRID) [PMID 26186194, 28514442, 33961781]; PRKN (BioGRID) [PMID 35373701]; PTGS1 (IntAct) [PMID 32814053]; RAB10 (BioGRID) [PMID 30659120]; RAB11B (BioGRID) [PMID 30659120].
RFFL interacts with RAB11FIP1 (BioGRID) [PMID 30659120]; RAB11FIP2 (BioGRID) [PMID 30659120]; RAB11FIP5 (BioGRID) [PMID 30659120]; RAB13 (BioGRID) [PMID 30659120]; RAB14 (BioGRID) [PMID 30659120]; RAB7A (BioGRID) [PMID 35373701]; RAB8A (BioGRID) [PMID 30659120]; RIPK1 (BioGRID) [PMID 18450452]; RNF34 (BioGRID) [PMID 26186194, 30659120, 33961781]; SCAMP1 (BioGRID) [PMID 30659120]; SEMA4B (HPRD) [PMID 18382127]; SFN (HPRD) [PMID 18382127]; SH3RF1 (BioGRID) [PMID 30659120]; SHC1 (IntAct/BioGRID) [PMID 26186194, 28514442, 33961781]; STAM (BioGRID) [PMID 22626734]; STX7 (BioGRID) [PMID 30659120]; STX8 (BioGRID) [PMID 30659120]; TP53 (BioGRID/HPRD) [PMID 17121812, 18382127]; TRIM25 (BioGRID) [PMID 29117863, 30659120]; TUBB2B (BioGRID) [PMID 33961781]; TUSC2 (BioGRID) [PMID 33961781]; UBE2D1 (BioGRID) [PMID 18450452]; UBE2D2 (BioGRID) [PMID 23695783, 23871895]; UBE2D3 (BioGRID) [PMID 22626734, 23695783, 30659120, 35355508]; UBE2G2 (IntAct/BioGRID) [PMID 19690564].
RFFL interacts with UBE2N (BioGRID) [PMID 23695783]; UBE2V2 (BioGRID) [PMID 23695783]; UCHL5 (BioGRID) [PMID 22626734]; UNC13D (BioGRID) [PMID 30659120]; UQCRC1 (BioGRID) [PMID 35373701]; USP13 (BioGRID) [PMID 30659120]; USP28 (BioGRID) [PMID 22626734]; USP43 (BioGRID) [PMID 30659120]; USP5 (BioGRID) [PMID 22626734]; USP7 (BioGRID) [PMID 22626734]; VAMP8 (BioGRID) [PMID 30659120]; VCP (BioGRID) [PMID 30401747]; VCPIP1 (BioGRID) [PMID 30659120]; VIPAS39 (BioGRID) [PMID 30659120]; VPS33B (BioGRID) [PMID 30659120]; VPS50 (BioGRID) [PMID 30659120]; VTI1B (BioGRID) [PMID 30659120]; XIAP (BioGRID) [PMID 30659120]; ZDHHC17 (IntAct) [PMID 32814053].